Organism: Rattus norvegicus
Source: miRDB v6.0
Method: targets predicted by MirTarget, scored from 50 to 100; a score above 80 is most likely real

Predicted targets, score 80 to 90 (200):
Terb2, Lipi, Gnpda2, Myh11, Gpm6b, Zcchc24, Niban3, Ypel5, 9330159F19Rikl, Cmah, Rab33b, Smad1, Syngr3, Ppp3cb, Dpy19l1, Gucy2c, Marchf6, Per2, Tmeff1, Macroh2a1, Pdcd10, Rbm25, Ptp4a1, Ppp4r4, Lrrc17,
Atp2a2, Cyp2a2, Foxb1, Siah2, Slc38a2, Phtf2, Camk2d, Nkx2-2, Ednra, Necap1, Elmod2, Sec61a2, Maml1, Haus4, Unc5c, Arf4, Capza1, Lrrc8d, B3gnt5, P2ry10b, Kdm3a, Itfg1, Neurod1, Mims2, Aff4,
Zfp709l1, Tdg, Wdr82, Tasp1, Omg, Smc5, Epb41l3, Vkorc1l1, Fbxo42, Arhgef3, Dll4, Cfap68, Sack1f, Foxd1, Tfdp1, Dolpp1, Calcr, Rab4b, Itga6, Pank3, Snai1, Rab38, Ppp3ca, Abl1, Mboat1,
Zup1, Cblb, Scn8a, Nav3, Ppp1r12a, Tenm3, Atosa, Impact, Mmd, Ppfia2, Stag2, Kcnj6, Wipf1, Rps6ka2, Ksr1, Rad23b, B4galt6, Lefty1, Nus1, Atp6v1c1, Ccdc43, Snx18, Zdhhc21, Nedd4l, Bmp5,
Exo5, Fam43a, Me1, Scara5, Tmed2, Tbl1xr1, Snx10, Fst, Fam110b, Dock7, Meig1, Idh1, Ube2i, Josd1, Ebf2, Ube2j1, Ddx19b, Atp2b2, Plpp6, Lrfn2, Cables1, Asah1, Slc35d3, Garre1, Sos1,
Asb3, Reep3, Tmem200a, Galnt2, Gnai1, Apaf1, Mtdh, Vip, Nfatc3, P4ha2, Gria2, Ddit4, Nedd4, Irs1, Cars1, Rab15, Atg12, Mab21l1, Gja1, Lrrc61, Meox2, Usp45, Chst1, Dennd10, Usp47,
Slc35c1, Fkbp3, Tmem175, Cnot9, Zbtb39, Cul2, Coq3, Septin8, Ccnk, Man1a2, Arl13b, Becn1, Lin28a, Ndel1, Crhbp, Prickle1, Lrrc40, Lpar3, Cbfb, Adamts9, Ntng1, Bcl2l11, Aida, Hells, Zfp608,
Gfpt2, Abcg5, Nt5e, Fign, Prl7a4, Nap1l5, Etaa1, Cdc37l1, Nefl, Scn9a, Gabarapl2, Dpy19l4, Kxd1, Irx4, Ubn1, Mex3b, Nhlh2, Dsc2, Rai14, Lrrc28, Atp6v0d1, Cyria, Cyb561, Kctd8, Pcgf5

Predicted targets, score 90 to 100 (138):
- Yaf2 (YY1 associated factor 2)
- Stim2 (stromal interaction molecule 2)
- Adra2a (adrenoceptor alpha 2A)
- Lhx8 (LIM homeobox 8)
- Rapgef2 (Rap guanine nucleotide exchange factor 2)
- Gatm (glycine amidinotransferase)
- Gabra5 (gamma-aminobutyric acid type A receptor subunit alpha 5)
- Celsr3 (cadherin, EGF LAG seven-pass G-type receptor 3)
- Ccnjl (cyclin J-like)
- Gabrb1 (gamma-aminobutyric acid type A receptor subunit beta1)
- Rhebl1 (RHEB like 1)
- Plch1 (phospholipase C, eta 1)
- Arid4a (AT-rich interaction domain 4A)
- Ano4 (anoctamin 4)
- Klhl20 (kelch-like family member 20)
- Setd5 (SET domain containing 5)
- Sgcb (sarcoglycan, beta)
- Ppp3r1 (protein phosphatase 3, regulatory subunit B, alpha)
- Spast (spastin)
- Cyp24a1 (cytochrome P450, family 24, subfamily a, polypeptide 1)
- Socs1 (suppressor of cytokine signaling 1)
- Tbc1d10b (TBC1 domain family, member 10b)
- Exoc6 (exocyst complex component 6)
- Brd1 (bromodomain containing 1)
- Pip4k2a (phosphatidylinositol-5-phosphate 4-kinase type 2 alpha)
- Adam19 (ADAM metallopeptidase domain 19)
- Mtx1 (Metaxin 1)
- Chka (choline kinase alpha)
- Rasd1 (ras related dexamethasone induced 1)
- Mttp (microsomal triglyceride transfer protein)
- Stox2 (storkhead box 2)
- Pnkd (PNKD metallo-beta-lactamase domain containing)
- Capn7 (calpain 7)
- Snapin (SNAP-associated protein)
- Eed (embryonic ectoderm development)
- Samd4a (sterile alpha motif domain containing 4A)
- Ap3s1 (adaptor related protein complex 3 subunit sigma 1)
- Ascc3 (activating signal cointegrator 1 complex subunit 3)
- Stk10 (serine/threonine kinase 10)
- Il21r (interleukin 21 receptor)
- Mbnl3 (muscleblind-like splicing regulator 3)
- Six4 (SIX homeobox 4)
- Cep41 (centrosomal protein 41)
- Irf4 (interferon regulatory factor 4)
- Abcd2 (ATP binding cassette subfamily D member 2)
- Scn3a (sodium voltage-gated channel alpha subunit 3)
- Erlin1 (ER lipid raft associated 1)
- Foxg1 (forkhead box G1)
- Scn2a (sodium voltage-gated channel alpha subunit 2)
- Oxr1 (oxidation resistance 1)
- Afap1l2 (actin filament associated protein 1-like 2)
- Prdm1 (PR/SET domain 1)
- Gnai2 (G protein subunit alpha i2)
- Mfsd6 (major facilitator superfamily domain containing 6)
- Tnrc6b (trinucleotide repeat containing adaptor 6B)
- Col13a1 (collagen type XIII alpha 1 chain)
- Pde7a (phosphodiesterase 7A)
- Xkr4 (XK related 4)
- Twf1 (twinfilin actin-binding protein 1)
- Ccnt2 (cyclin T2)
- Sema6b (semaphorin 6B)
- Polr3e (RNA polymerase III subunit E)
- C9orf72 (C9orf72, member of C9orf72-SMCR8 complex)
- Katnbl1 (katanin regulatory subunit B1 like 1)
- Ddah1 (dimethylarginine dimethylaminohydrolase 1)
- Pawr (pro-apoptotic WT1 regulator)
- Rimbp2 (RIMS binding protein 2)
- Snx16 (sorting nexin 16)
- Gldc (glycine decarboxylase)
- Slc15a2 (solute carrier family 15 member 2)
- Rfx6 (regulatory factor X, 6)
- Rarg (retinoic acid receptor, gamma)
- Pik3cd (phosphatidylinositol-4,5-bisphosphate 3-kinase, catalytic subunit delta)
- Scn1a (sodium voltage-gated channel alpha subunit 1)
- R3hdm1 (R3H domain containing 1)
- Desi2 (desumoylating isopeptidase 2)
- Runx2 (RUNX family transcription factor 2)
- Plppr4 (phospholipid phosphatase related 4)
- Skp2 (S-phase kinase associated protein 2)
- Azin1 (antizyme inhibitor 1)
- Ccne2 (cyclin E2)
- Pptc7 (protein phosphatase targeting COQ7)
- Capn5 (calpain 5)
- Actc1 (actin, alpha, cardiac muscle 1)
- Sox9 (SRY-box transcription factor 9)
- Cth (cystathionine gamma-lyase)
- Bnip3l (BCL2 interacting protein 3 like)
- Pfn2 (profilin 2)
- Klf10 (KLF transcription factor 10)
- Gli2 (GLI family zinc finger 2)
- Nsg1 (neuronal vesicle trafficking associated 1)
- Rab32 (RAB32, member RAS oncogene family)
- Pgm1 (phosphoglucomutase 1)
- Ythdf3 (YTH N6-methyladenosine RNA binding protein F3)
- Chd1 (chromodomain helicase DNA binding protein 1)
- Cpsf6 (cleavage and polyadenylation specific factor 6)
- Myo9b (myosin IXb)
- Spen (spen family transcriptional repressor)
- Galnt3 (polypeptide N-acetylgalactosaminyltransferase 3)
- Snx33 (sorting nexin 33)
- Pcdh17 (protocadherin 17)
- Calu (calumenin)
- Btnl5 (butyrophilin-like 5)
- Trpm7 (transient receptor potential cation channel, subfamily M, member 7)
- Actr1a (actin related protein 1A)
- Tnrc6a (trinucleotide repeat containing adaptor 6A)
- Rgs8 (regulator of G-protein signaling 8)
- Fam117b (family with sequence similarity 117, member B)
- Ppid (peptidylprolyl isomerase D)
- Stk39 (serine threonine kinase 39)
- Rundc3b (RUN domain containing 3B)
- Mcf2l (MCF.2 cell line derived transforming sequence-like)
- Extl2 (exostosin-like glycosyltransferase 2)
- Elavl2 (ELAV like RNA binding protein 2)
- Mitd1 (microtubule interacting and trafficking domain containing 1)
- Btnl7 (butyrophilin-like 7)
- Slc12a6 (solute carrier family 12, member 6)
- Bnc1 (basonuclin zinc finger protein 1)
- Nfat5 (nuclear factor of activated T-cells 5)
- Ptgfrn (prostaglandin F2 receptor inhibitor)
- Tmem181 (transmembrane protein 181)
- Dnmt3a (DNA methyltransferase 3 alpha)
- Glcci1 (glucocorticoid induced 1)
- Polr3g (RNA polymerase III subunit G)
- Grm3 (glutamate metabotropic receptor 3)
- Srsf7 (serine and arginine rich splicing factor 7)
- Slc7a10 (solute carrier family 7 member 10)
- Eml4 (EMAP like 4)
- Ptpn13 (protein tyrosine phosphatase, non-receptor type 13)
- Ankhd1 (ankyrin repeat and KH domain containing 1)
- Osbpl8 (oxysterol binding protein-like 8)
- Gtf2h4 (general transcription factor 2H subunit 4)
- Mier3 (MIER family member 3)
- Ppp1r18 (protein phosphatase 1, regulatory subunit 18)
- Rrad (RRAD, Ras related glycolysis inhibitor and calcium channel regulator)
- Slc35f1 (solute carrier family 35, member F1)
- Ankrd17 (ankyrin repeat domain 17)
- Rfx7 (regulatory factor X, 7)

Transcript models since retired from RefSeq, score 80 or more (2):
- NM_001106384
- NM_001106635

microRNA: rno-miR-30c-5p
